# PECAM1

Organism: Homo sapiens
Source: Harmonizome dataset Pathway Commons Protein-Protein Interactions
Set type: interacting protein
Association: protein-protein associations from low-throughput or high-throughput protein-protein interaction data
Measurement: association by data aggregation

platelet/endothelial cell adhesion molecule 1. The protein encoded by this gene is found on the surface of platelets, monocytes, neutrophils, and some types of T-cells, and makes up a large portion of endothelial cell intercellular junctions. The encoded protein is a member of the immunoglobulin superfamily and is likely involved in leukocyte migration, angiogenesis, and integrin activation. [provided by RefSeq, May 2010] (NCBI Entrez Gene Database, 5175)

Genes (35):
ABL2, CASS4, CD38, CD84, CSK, CTNNB1, DAPP1, DSP, EFNB2, FN1, FYN, HCK, INPP5D, ITGA5, ITGB1, ITGB3, JUP, LCK, LYN, MAPK1, MPIG6B, PIK3R1, PLCG1, PRKCE, PRPF40A,
PTPN11, PTPN18, PTPN6, SH2D1B, SRC, TGFB1I1, UBC, VIM, XRCC6, YES1

Link: http://www.ncbi.nlm.nih.gov/gene/5175
